brain-derived neurotrophic factor receptor signaling pathway
Sus scrofa, Gene Ontology annotations

The series of molecular signals generated as a consequence of a brain-derived neurotrophic factor receptor binding to one of its physiological ligands.

Identifier: GO:0031547
Synonyms: BDNF receptor signaling pathway; BDNF signalling pathway; brain-derived neurotrophic factor receptor signalling pathway
Parent terms: is a cell surface receptor protein tyrosine kinase signaling pathway
Aspect: biological process
Evidence codes: IEA electronic annotation

Genes annotated directly (2):
- NFATC4 (nuclear factor of activated T cells 4): involved in, IEA
- NTRK2 (neurotrophic receptor tyrosine kinase 2): involved in, IEA
